# kidney epithelial cell

Organism: Danio rerio
Source: FishEnrichr library Phenotype GeneRIF Predicted zscore
Set type: genes predicted for the term from their co-expression with genes already linked to it

Genes (84):
ahctf1 ambra1b aqp8a.1 aspm aurka bmp15 buc ca15b caprin2 cdc25b cdh1 cdh5 crb3a cyp17a1 dnmt1 dock1 dtl ednraa egfl7 etsrp ezh2 fbxo5 flii flt1 flt4
frem1b gmnn gna13a heatr1 heg1 hells hes1 hmmr igf2b jmjd6 kdr kdrl kif11 klf2a lef1 mcc mdm2 mespaa mid1ip1l msna musk myh9a mylipa myo18ab myod1
ncapd2 ncaph notch1b nrarpa nsmaf nus1 pak4 pard6gb plk1 prdm5 prmt6 racgap1 rbpja rhoua rock2a ruvbl2 sass6 sele six1b slc25a25a sox18 sox19b sox7 spns2 stab2
sulf1 tie1 tmem88a tmprss4a tnpo2a top2a trpv4 ubr3 wnt4
